Term: ICD10:G130
Species: Homo sapiens
Database: DISEASES (Jensen lab), knowledge channel; confidence from 1 to 5

Genes annotated directly: confidence 4, UniProtKB-KW (84):
PREPL, TYMP, MT-CYB, ATL3, IARS2, PRICKLE3, REEP1, DMXL2, FBXO38, GBF1, CADM3, CTDP1, DGUOK, LRP4, POLR3B, DPAGT1, PMP2, AP1S1, ALG2, ALG14, NUDT2, TFG, MT-CO3, GBE1, FLVCR1,
GAN, SLC25A19, DNAJC3, ATL1, VWA1, TWNK, RPIA, EMILIN1, TECPR2, SNAP29, SLC5A7, ACOX1, MYO9A, FDXR, NEMF, OTOF, SCN11A, SLC5A6, MT-ND2, POLG, DNAJC30, VAMP1, TTR, SPTAN1, PDXK,
RFC1, RTN2, MT-CO1, COL13A1, APOA1, TMEM43, DIAPH3, CFAP276, COQ7, SYT2, SLC25A1, SNAP25, DCAF8, CCT5, JAG1, PSMC3, SLC18A3, PRICKLE2, FBLN5, PRDM12, KLC2, MT-ND5, SPTBN4, NDUFS2, ATP11A,
SPTLC2, SORD, DHX16, ITPR3, RRM2B, VRK1, DST, UQCRC1, MYH14

Genes annotated directly: confidence 5, MedlinePlus | confidence 4, UniProtKB-KW (90):
- AARS1 (alanyl-tRNA synthetase 1)
- ABHD12 (abhydrolase domain containing 12, lysophospholipase)
- AGRN (agrin)
- AIFM1 (apoptosis inducing factor mitochondria associated 1)
- ATP1A1 (ATPase Na+/K+ transporting subunit alpha 1)
- ATP7A (ATPase copper transporting alpha)
- BAG3 (BAG cochaperone 3)
- BSCL2 (BSCL2 lipid droplet biogenesis associated, seipin)
- CHAT (choline O-acetyltransferase)
- CHRNA1 (cholinergic receptor nicotinic alpha 1 subunit)
- CHRNB1 (cholinergic receptor nicotinic beta 1 subunit)
- CHRND (cholinergic receptor nicotinic delta subunit)
- CHRNE (cholinergic receptor nicotinic epsilon subunit)
- CNTNAP1 (contactin associated protein 1)
- COA7 (cytochrome c oxidase assembly factor 7)
- COLQ (collagen like tail subunit of asymmetric acetylcholinesterase)
- COX6A1 (cytochrome c oxidase subunit 6A1)
- DCTN1 (dynactin subunit 1)
- DHTKD1 (dehydrogenase E1 and transketolase domain containing 1)
- DNAJB2 (DnaJ heat shock protein family (Hsp40) member B2)
- DNM2 (dynamin 2)
- DNMT1 (DNA methyltransferase 1)
- DOK7 (docking protein 7)
- DYNC1H1 (dynein cytoplasmic 1 heavy chain 1)
- EGR2 (early growth response 2)
- ELP1 (elongator acetyltransferase complex subunit 1)
- FGD4 (FYVE, RhoGEF and PH domain containing 4)
- FIG4 (FIG4 phosphoinositide 5-phosphatase)
- GARS1 (glycyl-tRNA synthetase 1)
- GDAP1 (ganglioside induced differentiation associated protein 1)
- GFPT1 (glutamine--fructose-6-phosphate transaminase 1)
- GJB1 (gap junction protein beta 1)
- GNB4 (G protein subunit beta 4)
- HARS1 (histidyl-tRNA synthetase 1)
- HINT1 (histidine triad nucleotide binding protein 1)
- HK1 (hexokinase 1)
- HSPB1 (heat shock protein family B (small) member 1)
- HSPB3 (heat shock protein family B (small) member 3)
- HSPB8 (heat shock protein family B (small) member 8)
- IGHMBP2 (immunoglobulin mu DNA binding protein 2)
- INF2 (inverted formin 2)
- KARS1 (lysyl-tRNA synthetase 1)
- KIF1A (kinesin family member 1A)
- KIF1B (kinesin family member 1B)
- LITAF (lipopolysaccharide induced TNF factor)
- LMNA (lamin A/C)
- LRSAM1 (leucine rich repeat and sterile alpha motif containing 1)
- MARS1 (methionyl-tRNA synthetase 1)
- MCM3AP (minichromosome maintenance complex component 3 associated protein)
- MED25 (mediator complex subunit 25)
- MFN2 (mitofusin 2)
- MME (membrane metalloendopeptidase)
- MORC2 (MORC family CW-type zinc finger 2)
- MPV17 (mitochondrial inner membrane protein MPV17)
- MT-ATP6 (mitochondrially encoded ATP synthase 6)
- MT-ND1 (mitochondrially encoded NADH dehydrogenase 1)
- MT-ND4 (mitochondrially encoded NADH dehydrogenase 4)
- MT-ND4L (mitochondrially encoded NADH 4L dehydrogenase)
- MT-ND6 (mitochondrially encoded NADH dehydrogenase 6)
- MTMR2 (myotubularin related protein 2)
- MUSK (muscle associated receptor tyrosine kinase)
- NAGLU (N-acetyl-alpha-glucosaminidase)
- NDRG1 (N-myc downstream regulated 1)
- NEFH (neurofilament heavy chain)
- NEFL (neurofilament light chain)
- NGF (nerve growth factor)
- PDK3 (pyruvate dehydrogenase kinase 3)
- PLEKHG5 (pleckstrin homology and RhoGEF domain containing G5)
- PMP22 (peripheral myelin protein 22)
- PRPS1 (phosphoribosyl pyrophosphate synthetase 1)
- PRX (periaxin)
- RAB7A (RAB7A, member RAS oncogene family)
- RAPSN (receptor associated protein of the synapse)
- RETREG1 (reticulophagy regulator 1)
- SBF1 (SET binding factor 1)
- SBF2 (SET binding factor 2)
- SCN4A (sodium voltage-gated channel alpha subunit 4)
- SH3TC2 (SH3 domain and tetratricopeptide repeats 2)
- SIGMAR1 (sigma receptor chaperone 1)
- SLC12A6 (solute carrier family 12 member 6)
- SLC25A46 (solute carrier family 25 member 46)
- SPG11 (SPG11 vesicle trafficking associated, spatacsin)
- SPTLC1 (serine palmitoyltransferase long chain base subunit 1)
- SURF1 (SURF1 cytochrome c oxidase assembly factor)
- TRIM2 (tripartite motif containing 2)
- TRPV4 (transient receptor potential cation channel subfamily V member 4)
- VCP (valosin containing protein)
- WARS1 (tryptophanyl-tRNA synthetase 1)
- WNK1 (WNK lysine deficient protein kinase 1)
- YARS1 (tyrosyl-tRNA synthetase 1)

Genes annotated directly: confidence 5, MedlinePlus (21):
ARHGEF10, ATP2A1, CHN1, DCTN2, DRP2, FRMD7, JPH1, KIF21A, KIF5A, MAFB, OPA3, PHOX2A, PLEC, PTRH2, SCN9A, SCO2, SEPTIN9, SETX, SGPL1, TUBB2B, TUBB3
